Organism: Homo sapiens
Source: miEAA, miRTarBase mature

microRNAs (41):
- hsa-miR-365b-5p
- hsa-miR-5088-5p
- hsa-miR-6727-3p
- hsa-miR-4722-3p
- hsa-miR-5581-5p
- hsa-miR-6747-3p
- hsa-miR-4297
- hsa-miR-1976
- hsa-miR-122-3p
- hsa-miR-192-5p
- hsa-miR-877-3p
- hsa-miR-4252
- hsa-miR-147b-3p
- hsa-miR-520a-5p
- hsa-miR-4437
- hsa-miR-155-5p
- hsa-miR-23b-5p
- hsa-miR-24-3p
- hsa-miR-2682-3p
- hsa-miR-6852-5p
- hsa-miR-1283
- hsa-miR-6783-3p
- hsa-miR-215-5p
- hsa-miR-6742-3p
- hsa-miR-1343-3p
- hsa-miR-524-5p
- hsa-miR-6847-3p
- hsa-miR-3199
- hsa-miR-4279
- hsa-miR-210-3p
- hsa-miR-30c-5p
- hsa-miR-365a-5p
- hsa-miR-29a-3p
- hsa-miR-8052
- hsa-miR-520d-5p
- hsa-miR-561-5p
- hsa-miR-525-5p
- hsa-miR-6781-3p
- hsa-miR-4520-5p
- hsa-miR-23a-5p
- hsa-miR-939-3p

microRNA set: ALDH5A1
